Organism: Mus musculus
Source: Rat Genome Database disease ontology annotations
Evidence codes: IAGP association of genotype and phenotype; ISO sequence orthology

Genes annotated directly (1):
- Cacna1a (calcium channel, voltage-dependent, P/Q type, alpha 1A subunit): IAGP from MouseDO; ISO from OMIM; ISO from ClinVar PMID:10024348

Disease: spinocerebellar ataxia 6
An autosomal dominant cerebellar ataxia that is characterized by progressive ataxia, has material basis in mutation in the CACNA1A gene.
Identifier: DOID:0050956
Synonyms: SCA6; spinocerebellar ataxia type 6
Parent terms: is a autosomal dominant cerebellar ataxia
